Organism: Rattus norvegicus
Source: miEAA, miRWalk GO mature

microRNAs (5):
rno-miR-29c-3p, rno-miR-1-3p, rno-miR-29a-3p, rno-miR-16-5p, rno-miR-15b-5p

microRNA set: GO0051400 bh domain binding
